GO term: actin filament bundle organization
Species: Gallus gallus
Database: Gene Ontology annotations
Description: A process that results in the assembly, arrangement of constituent parts, or disassembly of an actin filament bundle.
Identifier: GO:0061572
Parent terms: is a actin filament organization
Child terms with annotated genes: actin filament bundle assembly (36); formin-nucleated actin cable organization (4)
Aspect: biological process
Evidence codes: IBA biological aspect of ancestor; IEA electronic annotation

Genes annotated directly (2):
- RFLNA (refilin A): involved in, IEA; IBA
- RFLNB (refilin B): involved in, IEA; IBA

Further genes annotated to more specific terms (36):
- A0A8V1A154
- A0A8V1AAM6
- ADD2 (adducin 2)
- AIF1L (allograft inflammatory factor 1 like)
- BAIAP2 (BAI1 associated protein 2)
- BAIAP2L1 (BAI1 associated protein 2 like 1)
- BAIAP2L2 (BAI1 associated protein 2 like 2)
- CALD1 (caldesmon 1)
- CORO1B (coronin 1B)
- CUL3 (cullin 3)
- ESPN (espin)
- EZR (ezrin)
- FAM107A (family with sequence similarity 107 member A)
- FHDC1 (FH2 domain containing 1)
- FMN1 (formin 1)
- FMN2 (formin 2)
- FSCN1 (fascin actin-bundling protein 1)
- FSCN2 (fascin actin-bundling protein 2, retinal)
- ILK (integrin linked kinase)
- ITGB5 (integrin subunit beta 5)
- LCP1 (lymphocyte cytosolic protein 1)
- LIMA1 (LIM domain and actin binding 1)
- LIMD2 (LIM domain containing 2)
- LOC107051449 (beta-arrestin-1)
- LUZP1 (leucine zipper protein 1)
- MYL9 (myosin, light chain 9, regulatory)
- PARVA (parvin alpha)
- PHACTR1 (phosphatase and actin regulator 1)
- PLS1 (plastin 1)
- PLS3 (plastin 3)
- RHOA (ras homolog family member A)
- SPIRE1 (spire type actin nucleation factor 1)
- SPIRE2 (spire-type actin nucleation factor 2)
- SRC (SRC proto-oncogene, non-receptor tyrosine kinase)
- SWAP70 (switching B cell complex subunit SWAP70)
- TNFAIP1 (TNF alpha induced protein 1)
